Cyriopagopus hainanus: curated Gene Ontology annotations
Source: UniProt-GOA
Evidence codes: EXP inferred from experiment

extracellular region (cellular component, GO:0005576)
- D2Y1Y1 (Hainantoxin-III): located in, EXP PMID:14512091; located in, EXP PMID:23703613
- D2Y2C8 (Hainantoxin-XVII.3): located in, EXP PMID:20192277
- P0CH70 (U1-theraphotoxin-Hhn1a): located in, EXP PMID:20192277
- D2Y1X8 (Mu-theraphotoxin-Hhn2b 3): located in, EXP PMID:14675784
- D2Y1Y0 (Hainantoxin-III 2): located in, EXP PMID:23703613; located in, EXP PMID:14512091
- D2Y1Z7 (Hainantoxin-III 7): located in, EXP PMID:14512091; located in, EXP PMID:23703613
- D2Y1X6 (Mu-theraphotoxin-Hhn2b 1): located in, EXP PMID:14675784
- D2Y1Z8 (Hainantoxin-III 8): located in, EXP PMID:23703613; located in, EXP PMID:14512091
- D2Y1X9 (Hainantoxin-III 1): located in, EXP PMID:14512091; located in, EXP PMID:23703613
- D2Y1Y2 (Hainantoxin-III 4): located in, EXP PMID:23703613; located in, EXP PMID:14512091
- D2Y232 (Mu-theraphotoxin-Hhn1b 1): located in, EXP PMID:14512091; located in, EXP PMID:12827284
- D2Y233 (Mu-theraphotoxin-Hhn1b 2): located in, EXP PMID:14512091; located in, EXP PMID:12827284
- D2Y2I3 (Hainantoxin-III 12): located in, EXP PMID:23703613; located in, EXP PMID:14512091
- D2Y2D1 (Hainantoxin-III 9): located in, EXP PMID:14512091; located in, EXP PMID:23703613
- D2Y1Z4 (Hainantoxin-III 6): located in, EXP PMID:14512091; located in, EXP PMID:23703613
- P0CH73 (Hainantoxin F5-22.36): located in, EXP PMID:20192277
- D2Y2D7 (Mu-theraphotoxin-Hhn1b 3): located in, EXP PMID:12827284; located in, EXP PMID:14512091
- D2Y1X7 (Mu-theraphotoxin-Hhn2b 2): located in, EXP PMID:14675784
- D2Y2C3 (U5-theraphotoxin-Hhn1a): located in, EXP PMID:20192277
- P0CH75 (Kunitz-type serine protease inhibitor hainantoxin F7-25.66): located in, EXP PMID:20192277
- D2Y1Y3 (Hainantoxin-III 5): located in, EXP PMID:23703613; located in, EXP PMID:14512091
- D2Y2D2 (Hainantoxin-III 10): located in, EXP PMID:14512091; located in, EXP PMID:23703613
- D2Y2D3 (Hainantoxin-III 11): located in, EXP PMID:14512091; located in, EXP PMID:23703613
